Gene list: hsa-miR-422a
Species: Homo sapiens
Database: Harmonizome dataset TargetScan Predicted Conserved microRNA Targets
Link: http://www.targetscan.org/cgi-bin/targetscan/vert_70/targetscan.cgi?mirg=hsa-miR-422a
Set type: microRNA
Association: target gene-microRNA associations predicted using conserved miRNA seed sequences
Measurement: association by computational motif search

Genes (190):
TSPAN17, CSTPP1, PDIA4, PLEKHG2, TOB2, METTL4, SULF1, KPNA6, CEP44, RRP1B, ANGPT4, NHSL3, SBDS, TENT4B, GOLT1A, SSH2, CHIT1, KCNIP2, MAPK1, EIF4G3, CBL, SOX7, DCX, CD226, DACT1,
BMP2, SPEG, SLC39A9, HSPA12A, GSDMC, KCND1, NPAS4, IPO9, NEUROD1, MED19, SFT2D3, MAPK1IP1L, OTUB2, FOXG1, RBMS1, IQSEC2, PLAGL2, CACNA2D4, LBX2, ARRDC2, CDC40, XPNPEP3, ZNF652, TBL1XR1, ZNF71,
QSER1, MAFG, PAX8, SRSF10, PAPOLA, CD3G, PDIK1L, ZDHHC9, DLAT, LENG9, TLK2, SPEM2, DYRK1A, TOLLIP, SH3TC2, TMCO1, RIT1, PHC3, TRAF3, FKBP5, MED12L, HDAC4, ATG12, PSMA5, GRSF1,
PAPOLG, CRLF3, ZNF805, VAT1L, PAPPA, SOX6, RASGRF1, MRTFB, PRELID2, PARVA, RALGAPB, SLC38A1, ADD2, SPOPL, SAR1A, NFRKB, EFNA5, H3-3B, PDE1B, SLC2A1, SEC63, MREG, UBE2W, RORA, COQ10B,
GPM6B, ZNF182, PSD3, CAMKK2, DDX3X, WDR37, RBMS3, TRIL, DCAF12, ENAH, FZD5, SLC30A8, GLS, SHANK3, XPO5, KSR1, SRSF3, SUFU, SYT12, NSFL1C, RNF144B, NFX1, SCN5A, FRMPD4, SEMA4D,
MPHOSPH8, TMEM129, IGDCC3, FBXL20, CBX5, VAT1, PRR29, DUSP8, MNT, ZNF507, REST, KLHL5, FAM234B, HAPSTR1, CREBRF, ABR, CUEDC1, WNT10A, RIMS4, JADE2, NODAL, C6orf89, SLC26A9, KLF15, GRB2,
TBX6, CSRNP3, BMP8B, LSM8, RBM14, IGF1, KMT5A, PURB, C1orf21, PAG1, ANKRD52, BCL2L2, ALPK3, CALN1, FBXO33, EPG5, CSNK1G1, BRD3, NXPE3, IGF1R, MEF2D, MOCS1, RNF41, NUFIP2, GNAT1,
VANGL1, PIK3R3, OTUD7B, TANC2, RANBP10, AAK1, MTF1, SARM1, TFCP2L1, LPP, ELFN2, DBT, LDLRAD2, SPIN3, GIPC3
